Relations of Homo sapiens ANKRD13C-DT in curated interaction databases, through Pathway Commons

ANKRD13C-DT interacts with DVL2 (BioGRID) [PMID 34299191]; FLNA (IntAct/BioGRID) [PMID 32296183]; MDFI (IntAct/BioGRID) [PMID 32296183]; NMI (IntAct/BioGRID/HPRD) [PMID 16189514, 25416956, 32296183].